Organism: Xenopus tropicalis
Source: Gene Ontology annotations
Aspect: cellular component
Evidence codes: IBA biological aspect of ancestor

Genes annotated directly (1):
- kntc1: is active in, IBA

GO term: kinetochore microtubule
Any of the spindle microtubules that attach to the kinetochores of chromosomes by their plus ends, and maneuver the chromosomes during mitotic or meiotic chromosome segregation.
Identifier: GO:0005828
Synonyms: pole-to-kinetochore microtubule
Parent terms: is a spindle microtubule
